# ryhB iModulon

Organism: Escherichia coli K-12 MG1655
Source: iModulonDB, dataset precise815
Method: independent component analysis of an RNA expression compendium
Expression variance explained: 0.20%

Member genes:
- sseB (b2522): protein SseB [Function unknown]
- pepB (b2523): aminopeptidase B [Amino acid transport and metabolism]
- iscX (b2524): accessory iron-sulfur cluster assembly protein IscX [Function unknown]
- fdx (b2525): reduced ferredoxin [Energy production and conversion]
- hscA (b2526): iron-sulfur cluster biosynthesis chaperone HscA [Post-translational modification, protein turnover,and chaperones]
- hscB (b2527): co-chaperone for [Fe-S] cluster biosynthesis [Post-translational modification, protein turnover,and chaperones]
- iscA (b2528): iron-sulfur cluster insertion protein IscA [Function unknown]
- iscU (b2529): scaffold protein for iron-sulfur cluster assembly [Energy production and conversion]
- iscS (b2530): cysteine desulfurase [Amino acid transport and metabolism]
- iscR (b2531): DNA-binding transcriptional dual regulator IscR [Transcription]
- nfuA (b3414): iron-sulfur cluster carrier protein NfuA [Post-translational modification, protein turnover,and chaperones]

Regulator: ryhB
Category: Metal Homeostasis
Overlap with the known regulon: precision 64%, recall 21%
